NONHSAG047577
Homo sapiens, miEAA, NPInter mature

microRNAs (5):
- hsa-miR-152-3p
- hsa-miR-34a-3p
- hsa-miR-34c-5p
- hsa-miR-449a
- hsa-miR-449b-3p
